glyceraldehyde-3-phosphate metabolic process
Danio rerio, Gene Ontology annotations

The chemical reactions and pathways involving glyceraldehyde-3-phosphate, an important intermediate in glycolysis.

Identifier: GO:0019682
Synonyms: glyceraldehyde 3-phosphate metabolic process; glyceraldehyde 3-phosphate metabolism; glyceraldehyde-3-phosphate metabolism
Parent terms: is a aldehyde metabolic process; is a organophosphate metabolic process; is a carbohydrate derivative metabolic process
Child terms with annotated genes: pentose-phosphate shunt, non-oxidative branch (1); glyceraldehyde-3-phosphate biosynthetic process (2)
Aspect: biological process
Evidence codes: IEA electronic annotation

Genes annotated directly (1):
- tkta (transketolase a): involved in, IEA

Further genes annotated to more specific terms (2):
- tpi1b (triosephosphate isomerase 1b)
- tpi1a (triosephosphate isomerase 1a)
